# lens morphogenesis in camera-type eye

Organism: Macaca mulatta
Source: Gene Ontology annotations
Aspect: biological process
Evidence codes: IBA biological aspect of ancestor; IEA electronic annotation

The process in which the anatomical structures of the lens are generated and organized. The lens is a transparent structure in the eye through which light is focused onto the retina. An example of this process is found in Mus musculus.

Genes annotated directly (4):
- LCTL (lactase like): involved in, IEA
- PROX1 (prospero homeobox 1): involved in, IEA
- SOX11 (SRY-box transcription factor 11): involved in, IEA
- TDRD7 (tudor domain containing 7): involved in, IEA; IBA

Further genes annotated to more specific terms (5):
- HIPK2 (homeodomain interacting protein kinase 2)
- EPHA2 (EPH receptor A2)
- PROX2 (prospero homeobox 2)
- ATF4 (activating transcription factor 4)
- HIPK1 (homeodomain interacting protein kinase 1)

Identifier: GO:0002089
Synonyms: lens morphogenesis; lens morphogenesis in camera-style eye
Parent terms: is a anatomical structure morphogenesis; part of lens development in camera-type eye; part of camera-type eye morphogenesis
Child terms with annotated genes: lens induction in camera-type eye (2); lens fiber cell morphogenesis (4)
